GO term: multi-pass transmembrane protein insertion into ER membrane
Species: Drosophila melanogaster
Database: Gene Ontology annotations
Description: A process of protein insertion of multi-pass membrane proteins into the endoplasmic reticulum (ER) membrane. Insertion of multi-pass membrane proteins is mediated by the multi-pass translocon complex and takes place following membrane insertion of the first few transmembrane segments of proteins by the SEC61 complex to promote insertion of subsequent transmembrane regions.
Identifier: GO:0160063
Parent terms: is a protein insertion into ER membrane
Aspect: biological process
Evidence codes: IBA biological aspect of ancestor; IEA electronic annotation

Genes annotated directly (2):
- CG1371 (uncharacterized protein): involved in, IEA
- CG17593 (uncharacterized protein): involved in, IBA
